microRNA set: RP11-498C9.15
Species: Homo sapiens
Database: miEAA, NPInter mature

microRNAs (27):
hsa-miR-181b-3p, hsa-miR-187-3p, hsa-miR-21-3p, hsa-miR-212-5p, hsa-miR-214-5p, hsa-miR-216a-3p, hsa-miR-29a-5p, hsa-miR-29b-2-5p, hsa-miR-300, hsa-miR-324-3p, hsa-miR-33a-3p, hsa-miR-33b-3p, hsa-miR-370-3p, hsa-miR-381-3p, hsa-miR-425-5p, hsa-miR-4262, hsa-miR-4770, hsa-miR-485-3p, hsa-miR-486-3p, hsa-miR-489-3p, hsa-miR-490-3p, hsa-miR-494-3p, hsa-miR-499a-3p, hsa-miR-590-3p, hsa-miR-655-3p,
hsa-miR-665, hsa-miR-6884-5p
